TCF21 (transcription factor 21)
Homo sapiens, ChEA3 tissue library, endocrine glands

Content: genes co-expressed with the factor in samples of this tissue

Co-expressed genes (300):
RP11-104C4.6, CCDC74BP1, RBMXP2, HNRNPUP1, SUMO2P3, OR1N2, SPAG11B, RP11-428O23.1, RPS11P1, AC011380.8, RP11-718B12.1, CH17-8C20.4, RP11-157L3.11, TMEM150B, GLYAT, AC092610.12, LGALS9C, RP11-87C12.2, TIMD4, CHRDL2, AC011530.4, RP11-58K22.2, CTD-2290C23.1, PTPN5, SPATA2P1,
TRIM31, SFR1, RNF208, CHCHD2P9, RP11-378G13.2, RP11-669B18.1, RNF222, IFI27, C11orf24, BRMS1, CTRL, AC009299.4, LIMD2, GPX1P2, CDNF, ACTR3B, CTD-2568A17.1, NCOA5, LGALS9, CSTL1, AMER3, PNLIPP1, NOS2, CPLX4, FABP3,
CDC42P6, DNAJC17, RP11-613M10.9, RP11-815N9.2, CTD-2331H12.8, ATP5F1AP2, SPAG16, RP1-217P22.2, RP11-75L1.2, RNFT1, DTNBP1, TBCB, SEM1, RPL5P8, RPL37P2, CCDC137, USP29, SLC7A13, NPM1P27, WDR81, RP11-216N14.7, PTPN6, NIPAL2, HEPHL1, COA6,
TMEM256-PLSCR3, MED15, SPAG8, TMEM35A, PITPNB, LGMNP1, BMS1P17, NDP, PRF1, FAM221B, MATK, OR51E2, GLUD2, NLRP12, NGDN, PLAAT4, SETD6, CRTAM, CHIAP2, TAF10, NRDC, NYAP2, RPL15P2, SCTR, DCDC1,
MAN2B2, RP11-15J10.8, PSME2P2, CLEC3A, GRAMD1A, C8orf82, RPL29P12, RP11-542C16.2, KDM4D, FBXO24, AC006335.11, NIM1K, ADCY2, SH2D1B, NAP1L6P, UBAP1L, GSDMC, MYBBP1A, NPDC1, NAP1L3, ESS2, TPTE2P6, RPSAP36, LIPT1, AC004158.1,
ANKRD16, BRF2, GPX1P1, TZMP1, BRDT, MEAF6, BGLAP, GIPR, NDUFS2, PRMT7, FBXO16, FAM86B3P, FUT2, GHITM, VHL, GGNBP2, APOBEC3F, RP11-190G13.4, NDUFV2P1, PSKH1, CHEK1, FOXO6, GPR141, NOS3, MDP1,
PACRG, RP11-531F16.3, RP11-763B22.3, TUFM, RAPSN, CRNKL1, SGK3, RP11-490G8.1, PARVB, KCNC4, CD33, OARD1, RP11-597D13.7, SEC14L5, C1orf56, CLEC7A, PLSCR1, NLRP3, MAMSTR, PSME2, EGFL7, EXOSC7, IGFL4, RP11-216M21.1, DHTKD1,
FDXACB1, RP1-296G17.3, KMT5B, GSDMA, CATSPERG, FXR2, DUSP23, SNX6, WFDC1, MASP2, IFI30, ADARB1, AC068522.4, FBXW9, RP11-343B5.1, SPATA31A7, LRRC7, RXFP1, RP11-288G3.3, CYP4F8, LCTL, UBE2D2, HYAL1, RP11-484L7.2, AIF1,
SFXN3, GP6, TEDDM1, C12orf60, TMEM52, TAMM41, PRR4, PSMB3, SNRPB2, HPD, CD6, AP000662.9, KLHL4, MCOLN2, FAM110D, DBR1, GBP6, ZSCAN2, DMWD, RP11-58E21.1, DHRS4, PDCD5, POTEF, MISO1, EXD1,
ALOX12P2, ACP7, ACOT2, ANAPC15, RP11-108M9.5, RPL5P22, NPM1P34, RP11-208P4.1, PLIN2, NICOL1, SLC25A13, SETD1A, CGAS, PSMD9, ZNF726, TCEANC2, MALSU1, AL023806.1, C1QA, UQCRFS1P1, ACTR6, AC007192.4, RBFA, PCDH11Y, MAGEB10,
ZNF616, IGDCC3, OLA1, DMC1, EPPIN, TMEM145, C2orf68, FAM153CP, TESPA1, BLM, ZBTB46, PRKN, UGT8, ZNRF3, AC243587.1, HMGN2P5, IFT56, SERPINA10, MOB3A, FER1L5, DOT1L, TRIM73, UBE2L5, ZFYVE19, ZNF331,
SENP8, DACH2, MANBAL, RP11-390M11.1, SPART, OLA1P3, CWF19L1, PRND, ASZ1, POC1B, ADH7, CEP126, TRAF3IP2, SPIB, ANXA13, ATP5MC1, AKIP1, NBPF11, USP9YP3, LRRC74BNL, NDUFB7, FRRS1L, OGDH, SPRED3, NSG1
